Organism: Homo sapiens
Source: Harmonizome dataset CTD Gene-Chemical Interactions
Set type: chemical
Association: gene-chemical associations by manual literature curation
Measurement: association by literature curation

Genes (12):
AIFM1, BCL2L1, BCL2L2, CASP3, CASP9, CCND1, CDKN1A, NFKB1, NFKBIA, PARP1, RELA, TP53

Set: WP 744
Link: http://ctdbase.org/detail.go?type=chem&acc=C451735
